Organism: Mus musculus (genes given as human orthologs)
Source: Harmonizome dataset IMPC Knockout Mouse Phenotypes
Set type: phenotype
Association: gene-phenotype associations from phenotyping studies of knockout mice
Measurement: association by various assays depending on phenotype

Genes (152):
TGFBR3, SPTAN1, ZFP91, SVEP1, IFT52, BBS1, TOP2B, NCOR2, UGGT1, STRN3, PYGO2, CCDC186, TM9SF3, USB1, YWHAZ, DZIP1L, TM2D3, PIGN, DLX3, EIF4B, TMEM115, MAPK6, CXCR4, MED13L, NSA2,
HACD1, ARID1B, ZNF260, CEP135, MYH10, IFT172, BAIAP2, SLC25A1, TMEM131, FUZ, SLC35D1, BLOC1S2, TM2D2, ZNF503, CDKN1C, CACNA1S, PMPCA, SIX1, TCF21, MAF, EYA4, CCBE1, ABCA12, DPF2, EWSR1,
CYRIB, PIGQ, GJC1, BRAP, ALG10B, IPO9, MMACHC, ESRP1, FANCA, GYS1, PKDCC, FERMT3, MEMO1, FGF19, VPS36, RBM45, NAA50, WDFY3, PIP5K1C, RGL1, JUP, L3MBTL3, SMARCD2, TBX1, RYK,
CEP83, EIF4ENIF1, PLEC, TDO2, GNE, ROBO2, ARHGAP31, FGFR1OP2, COL27A1, PHGDH, ANAPC15, CASR, COMMD3-BMI1, SLC12A5, CHAMP1, SSR1, DNAL1, BIRC6, NABP2, ZNF462, SNX3, IFT54, LRRC8A, CNR1, NOG,
TMEM100, KCTD3, TTL, RAB34, TBC1D32, SNX27, ADAMTS6, PFDN5, MYH8, SZT2, HMOX1, UBXN2A, SUGP1, XPO4, SFMBT2, FGD1, LAPTM4B, GGNBP2, FGB, CAND1, RCAN3, INVS, RANBP1, MLLT10, BICC1,
DNMT3B, ZMYM2, DHCR7, GXYLT1, LOX, TUBA1A, AFF4, ELAVL1, CTBP2, PSPH, CASQ2, PSKH1, PSEN1, ATP13A1, FAF2, RAI14, STXBP1, PTOV1, JUN, NMNAT2, FZD4, ROCK1, PTPN12, CDK4, EEF1D,
INPP5A, STAG1

Gene set: edema
An abnormal accumulation of fluid beneath the skin, or in one or more cavities of the body. (Human Phenotype Ontology, HP_0000969)
